# D-xylulose 5-phosphate biosynthetic process

Organism: Canis lupus familiaris
Source: Gene Ontology annotations
Aspect: biological process
Evidence codes: IEA electronic annotation

The chemical reactions and pathways resulting in the formation of D-xylulose 5-phosphate.

Genes annotated directly (1):
- TKT (transketolase): involved in, IEA

Identifier: GO:1901159
Synonyms: xylulose 5-phosphate anabolism; xylulose 5-phosphate biosynthesis; xylulose 5-phosphate formation; xylulose 5-phosphate synthesis
Parent terms: is a D-xylulose 5-phosphate metabolic process; is a organophosphate biosynthetic process; is a carbohydrate derivative biosynthetic process
